# Leucine Stimulation on Insulin Signaling

Organism: Homo sapiens
Source: SMPDB, Enrichment Map gene sets

Genes (15):
AKT1, IRS1, RPS6KB1, IRS2, INS, RHEB, PIK3CG, MTOR, EIF4EBP1, PIK3R6, TSC1, TSC2, EIF4E, INSR, SLC7A5

Identifier: SMP0000682
